Organism: Homo sapiens
Source: ChEA3 tissue library, muscle
Content: genes co-expressed with the factor in samples of this tissue

Co-expressed genes (300):
PTH1R, GATA5, DIPK1B, ADGRL1, ZMYM3, EPOR, EFNB3, RNF44, SHC2, VANGL2, SOX12, PLPPR3, MGAT3, PBX2, REEP6, ISYNA1, KNDC1, CCDC183, SMO, SALL2, LRFN1, RHOT2, BCL9, PI4KAP2, NINL,
JPH3, GATA4, LINGO1, ELFN1, CLCNKA, ZSCAN1, ZCCHC3, TLE6, SYNGAP1, PAK4, SREBF2, PCDHAC2, NLGN3, CDC42BPG, CASKIN1, CPSF1, PPP1R13B, FOXP4, EFNA1, SLC30A3, FXYD6, MACROH2A2, SMIM10L2A, FOXH1, TBKBP1,
PRKCZ, GABBR1, LRRC4B, MEX3A, HIC2, RADIL, PNMA3, ATP1B2, HAPLN4, TDRP, NME4, LPAR2, ATP1A1, RBPMS2, PTPRD, EXTL3, TSC22D4, AJM1, ADGRB2, RCOR2, COL4A6, EBF4, QPRT, C20orf96, TGIF2,
PHC1, BMP7, SMAD6, IGSF3, DCAF7, CPXM1, FGFR3, DHRS13, NAA40, SSBP3, ACVR1B, GNAS, BIK, CERS4, MTA1, GATA6, OBSL1, SMIM1, DCST2, PHF21B, DMRTC1B, FAM131C, OGDHL, COL18A1, CLCNKB,
AKAP8L, WDR6, TMEM259, AMHR2, BMP2, SPSB4, EMILIN2, DOC2GP, TMEM185A, RTN4RL1, ARID3A, NIPSNAP1, SIX5, JUP, CACFD1, SSPOP, TMEFF1, SAMD1, SSC4D, BEX4, ZBTB12, MATCAP1, PDE6B, BAZ2A, LMNTD2,
MDK, PCDHA2, HCN4, SLC22A17, MACROH2A1, GOLGA2P7, NISCH, APOE, PAQR6, PLD3, MDFI, EZR, ITM2C, MIR1915HG, PNKD, GAL3ST3, SPINT2, DMRTC1, TRIM24, TMEM141, TEAD3, ISOC1, HAND2, KCNC3, F11R,
PDK1, NRTN, FAM171A1, CIB2, PAFAH1B3, PFKP, COQ8B, TMEM74B, CDH3, GJA3, DDR1, SORD, LPCAT4, NR2F6, WDR86, PPP1R26, NELFA, AKIRIN1, SAMD10, DLG3, NKX2-6, RIMS3, AL034550.1, ODAM, KLHDC8B,
FLOT2, TSEN54, LGI2, FIGNL2, MARCKSL1, CIMAP3, GGA2, ZNF219, IGF2BP1, EMC10, TMEM163, PTOV1, TMEM200C, PATZ1, INTS6L, FUT5, BRSK1, USP11, PI4KAP1, SLC26A11, CABLES2, MYH6, SLC25A6, TAFA4, CCNJL,
ABCG4, B4GALNT4, NYAP1, DNAJC5G, NPFFR2, SORCS3, TSPAN18, MYRF, BAMBI, CAMSAP3, KIF26A, RAI1, SLC25A29, PCSK4, WFIKKN1, KCNIP4, MAPK4, CREM, STRN4, CYFIP2, ARID3B, LMTK3, AGER, RAP1GAP, STRCP1,
PCYT1B, TRIM28, KCTD15, KCNMB4, SLC25A39, FAM222A, DNAJC6, ARHGAP42, RRP7BP, CLSTN3, ARID1A, PPP1R13L, LLGL2, KCNN2, KMT5C, KIAA0319, LYZL4, H1-10, KEL, PPP2R1A, SLC19A1, NKX2-5, FBN2, TMEM51, GPR162,
KCNH2, DOK4, SYNGR1, COL4A5, LSR, RASSF7, TMEM125, GCK, NCKIPSD, LAMA5, COL2A1, WDR18, FBXL19, CCNB1IP1, CGNL1, LRRN4, CBX2, KIF26B, ERBB2, CLDN9, RPS6KA1, CRACR2B, TRMU, RP11-561C5.4, TMC6,
NOL4L, DOT1L, ATXN2L, CRB2, PRICKLE4, ZNF48, MAGED2, EMID1, CHKA, CALM3, PCDHB15, FGD1, COL22A1, SPPL3, LRRTM1, ZC4H2, TTYH3, SPTBN2, PRR36, AGRN, HAND1, ZNF428, AMT, MNMIP1, KCNJ5

Transcription factor: ZNF467 (zinc finger protein 467)
